regulation of voltage-gated sodium channel activity (GO:1905150)
Homo sapiens, miEAA, GO Annotations indirect mature

microRNAs (19):
hsa-miR-130b-3p hsa-miR-147a hsa-miR-18a-3p hsa-miR-193b-3p hsa-miR-19b-3p hsa-miR-21-5p hsa-miR-223-5p hsa-miR-24-3p hsa-miR-335-5p hsa-miR-3613-3p hsa-miR-4455 hsa-miR-4668-5p hsa-miR-5010-3p hsa-miR-511-3p hsa-miR-574-5p hsa-miR-590-5p hsa-miR-6818-5p hsa-miR-6867-5p hsa-miR-8068
